Gene set: MP_DECREASED_CELLULAR_RESPONSE_TO_DNA_DAMAGING_AGENT
Species: Mus musculus
Database: MSigDB 2026.2.Mm, Mammalian Phenotype Ontology
Description: increase in the dose of DNA damaging agent required to induce cellular changes or reduction in the severity of cellular changes induced by a DNA damaging agent
Exact source: MP:0014822

Members (5):
Alkbh7, Dino, Glipr1, Oma1, Rad51d
